Organism: Mus musculus
Source: Mouse Genome Informatics, Mammalian Phenotype annotations of single-gene genotypes

Genes whose perturbation gives this phenotype (4):
- Noa (Naruto Otsuka atrichia): Noa/Noa<+>
- Dsg3 (desmoglein 3): Dsg3<bal>/Dsg3<bal> PMID:8182278
- Sharpin (SHANK-associated RH domain interacting protein): Sharpin<cpdm>/Sharpin<cpdm> PMID:8362989
- Rabgef1 (RAB guanine nucleotide exchange factor (GEF) 1): Rabgef1<tm1Glli>/Rabgef1<tm1Glli> PMID:15235600

Phenotype: cutaneous mastocytosis
presence of excess mast cell numbers in any portion of the skin
Identifier: MP:0031395
Synonyms: increased cutaneous mast cell number; increased mast cell number in the skin; increased skin mast cell number
Parent terms: is a increased mast cell number
